HP_NUMMULAR_PIGMENTATION_OF_THE_RETINA
Homo sapiens, MSigDB 2026.2.Hs, Human Phenotype Ontology

Nummular pigmentation of the retina. Clumped pigmentary changes of nummular appearance (i.e., thought to resemble the shape of a coin or multiple coins stuck together) at the level of the retinal pigment epithelium. [PMID:21763485]

Exact source: HP:0030505

Members (5):
- CHM (CHM Rab escort protein)
- CRB1 (crumbs cell polarity complex component 1)
- KIAA1549 (KIAA1549)
- NRL (neural retina leucine zipper)
- RPE65 (retinoid isomerohydrolase RPE65)
